Transcription factor: ZNF410 (zinc finger protein 410)
Species: Homo sapiens
Database: ChEA3 tissue library, all tissues
Content: genes co-expressed with the factor in samples of this tissue

Co-expressed genes (300):
CSNK1A1, BMS1P2, EIF4E2, RP5-1021I20.4, EIF2S1, DUSP10, GNAI3, RP11-146B14.1, OSER1, NDUFV2P1, HSPE1-MOB4, RP11-500M8.7, EIF3I, DNAJA1, TRAV6, RP11-247I13.6, HCFC2, MAPK1IP1L, DEDD, DDX5, TPTE2P2, ARID2, GAGE10, TPI1, CD69,
RP11-411B10.4, PSMA1, BZW1P2, RP11-23J9.7, TOB1, SNX2, NOP16, MED6, RP11-611O2.3, TMX1, IL2RA, RP11-458D21.5, CNOT9, BMS1P4, WARS1, OGFOD1, PSMC1P1, ILF2, DCP1A, FER1L5, STK17B, ING3, COPS3, BMS1P7, FAM76A,
CACUL1, CFAP20, PPP1R2, CAPZA2, RP11-343C2.9, NHEJ1, YTHDF3, TANK, NXF1, SCRN3, C6orf62, PARP2, FAM91A1, CAPZA1, MMADHC, RP11-428G5.7, HMGN4, ELP3, XX-FW81066F1.2, SELENOT, SUGT1, FUT8, TMBIM6, PSMB3, HERPUD1,
EIF6, MIDEAS, RP5-937E21.8, RP11-453N18.1, IL17F, RP11-526A4.1, FGFR1OP2, DUSP11, NUP88, HLA-L, AF011889.5, CNBP, ZNF442, SKIC8, SRPRB, ERVK3-1, ARF6, RP11-17M15.2, SYNJ2BP-COX16, METTL17, EIF4ENIF1, CCDC192, RP4-657E11.10, SMURF2P1, PMS2P5,
PSME1, GLYATL1P2, CASP2, CH507-236L23.2, CH507-338C24.2, RP11-248C1.3, BCL10, RBM4B, MAD2L1BP, MRPL46, EIF3M, RP11-402P6.9, RBM22, ABCB7, SEC22B, GAPDHP74, COMMD8, KLHL28, ENPP7P1, HIF1A, SKP1, TCAM1P, YWHAZ, JKAMP, ZNF124,
NR2E3, THRAP3, PRIM2, NBPF11, RO60, C9orf72, RP11-382B18.5, RP1-179N16.3, SRSF3, SPTLC1P1, ANAPC5, EIF1, RLF, DUSP12, ANAPC13, ARMC1, PABPC1P11, MIER1, ZNF680, SHQ1, RP11-1223D19.2, EIF4E2P2, SEMA5A, GTF2B, HBP1,
ACTG1P11, ACTG1P2, TMEM179B, RFPL3S, OR2C3, TMEM106C, LINC00674, PSMD11, C3orf38, SRSF7, TIMM23, ACTL6A, MKRN9P, OR6E1P, SCAMP1, ATP5MC2P3, YPEL5, AC090958.5, GPBP1, CLK1, AAR2, RP11-73B2.6, ZFR, LLNLR-285B5.1, RP11-550F7.1,
GOLGA8M, RCL1, H3-3B, RP11-705C15.2, MRPL44, SUPT16HP1, MAP1LC3B2, IGFL4, CTD-2547E10.6, ERAL1, USP16, MIPEPP3, MOB1A, ARID5B, MYL12B, TSG101, ZNF22, TPTE, AEBP2, DDX19B, CSNK1G1, EIF2B2, PSMA3, EIF1AD, DERL2,
SNRNP40, SETMAR, CTC-287O8.1, MT1DP, CD99P1, RBM4, RNF113A, SRSF6, RP11-114M5.3, PRELID3B, NDUFA9, UBXN8, PSMC6, CCDC180, PRPS2, RP11-1223D19.1, HAPSTR1, PSMD10, NSUN3, VPS11, ZNF555, BLZF1, ZNF550, IFIT5, TUBA3C,
PPP1R1C, ARF4, BMS1, EOLA1, INO80D, CHP1, PNPLA8, GS1-259H13.13, PDXDC2P, FAM236A, MRPS31P5, CYCSP38, EMC4, RP1-172N19.1, STRN3, RP11-206L10.8, NUDT19, DNM1P51, AC131097.4, ZNF849P, RP11-402G3.3, HSPA8P8, ZNF44, ADAD2, SLC35B1,
NDUFV2, HTR1DP1, TUBA3D, CCDC197, BZW1, C2orf76, RP11-157L3.11, PMPCB, RBBP4P1, RAE1, RBMS3, AP1B1P1, STRIP1, PAFAH1B2, SBDSP1, CHMP4A, ARL2BP, CYP20A1, TVP23CP1, ZNF684, HAUS2, ZFX, TMED2, OBI1, ZNF107,
TRPC5OS, PPP1R2B, UBC, RP11-1221G12.2, RIOX1, SAR1A, LSM12, CXorf51B, PTEN, ULBP1, HSPA14, PPP2R5C, CATSPERZ, AP5S1, HAT1, CTNNBL1, LAX1, ACTG1P1, LINC00680, CALM2, DNAJC9, RP5-905H7.10, DNAJC3, TMEM209, SERGEF
